Organism: Bos taurus
Source: Gene Ontology annotations
Aspect: biological process
Evidence codes: IEA electronic annotation

Genes annotated directly (2):
- APPL2 (adaptor protein, phosphotyrosine interacting with PH domain and leucine zipper 2): involved in, IEA
- SAXO1 (stabilizer of axonemal microtubules 1): involved in, IEA

GO term: cold acclimation
Any process that increases freezing tolerance of an organism in response to low, nonfreezing temperatures.
Identifier: GO:0009631
Parent terms: is a response to cold
